Organism: Caenorhabditis elegans
Source: WormEnrichr library GO Biological Process AutoRIF
Set type: genes linked to the term through PubMed papers that mention both

Genes (14):
- cpi-1 (Cystatin cpi-1)
- pfn-1 (Profilin-1)
- nmy-2 (Myosin-11)
- F46C5.9 (WD_REPEATS_REGION domain-containing protein)
- gpr-1 (G-protein regulator 1)
- pkc-3 (Protein kinase C-like 3)
- pph-6 (Serine/threonine-protein phosphatase 6 catalytic subunit)
- cmd-1 (Calmodulin;EF-hand domain-containing protein)
- saps-1 (Serine/threonine-protein phosphatase 6 regulatory subunit)
- dyn-1 (Dynamin)
- rho-1 (Ras-like GTP-binding protein rhoA)
- aspm-1 (Calponin-homology (CH) domain-containing protein)
- lin-5 (Spindle apparatus protein lin-5)
- ajm-1 (Apical junction molecule;Apical junction molecule ajm-1)

Set: cortical cytoskeleton organization (GO:0030865)
